Organism: Mus musculus
Source: Alliance of Genome Resources disease annotations
Evidence codes: IEA electronic annotation

Associated genes (1):
- Rpgrip1 (retinitis pigmentosa GTPase regulator interacting protein 1): implicated via orthology, IEA based on RPGRIP1 (Hsa)

Disease: cone-rod dystrophy 13
A cone-rod dystrophy that has material basis in mutation in the RPGRIP1 gene on chromosome 14q11.2.
Identifier: DOID:0111016
Synonyms: cone-rod dystrophy 4; CORD13
Parent terms: is a cone-rod dystrophy; is a retinitis pigmentosa
